Organism: Homo sapiens
Source: miEAA, miRWalk Organs mature

microRNAs (2):
hsa-miR-182-5p, hsa-miR-96-5p

microRNA set: Amacrine Cells
